Organism: Homo sapiens
Source: miEAA, miRTarBase mature

microRNAs (5):
hsa-miR-183-3p hsa-miR-4452 hsa-miR-548v hsa-miR-6856-3p hsa-miR-7158-5p

microRNA set: DEFB107A
